Tmem200a
Mus musculus, miEAA, miRTarBase mature

microRNAs (15):
mmu-miR-1b-5p, mmu-miR-297b-3p, mmu-miR-466a-3p, mmu-miR-466b-3p, mmu-miR-466c-3p, mmu-miR-466d-3p, mmu-miR-466e-3p, mmu-miR-466m-3p, mmu-miR-466n-3p, mmu-miR-466o-3p, mmu-miR-466p-3p, mmu-miR-467g, mmu-miR-511-3p, mmu-miR-669f-3p, mmu-miR-669m-3p
